Organism: Homo sapiens
Source: Harmonizome
Phenotype-causing gene mutations of human phenotypes from disease knowledgebases

hypoplastic fingernail: BMPER, COL11A1, LBR, TFAP2A
  Underdevelopment of a fingernail. (Human Phenotype Ontology, HP_0001804)
deviation of the 4th finger: IHH
  Displacement of the 4th finger from its normal position. (Human Phenotype Ontology, HP_0009273)
electron transfer flavoprotein-ubiquinone oxidoreductase defect: ETFA, ETFB, ETFDH
late onset congenital glaucoma: CYP1B1
palate telangiectasia: ACVRL1, ENG
  The presence of small (ca. 0.5-1.0 mm) dilated blood vessels near the surface of the mucous membranes of the palate. (Human Phenotype Ontology, HP_0002707)
multiple cutaneous leiomyomas: FH
  The presence of multiple leiomyomas of the skin. (Human Phenotype Ontology, HP_0007437)
decreased beta-galactosidase activity: CTSA, GLB1
  Abnormally decreased rate of beta-galactosidase activity. (Human Phenotype Ontology, HP_0008166)
malignant mesothelioma: WT1
  A cell type cancer that has_material_basis_in mesothelial tissue. (Human Disease Ontology, DOID_1790)
abnormality of citrulline metabolism: CPS1, OTC, SLC25A13
  Abnormality of a metabolism or concentration of citrulline. (Human Phenotype Ontology, HP_0011965)
short proximal phalanx of hallux: IHH
  Underdevelopment (hypoplasia) of the proximal phalanx of big toe. (Human Phenotype Ontology, HP_0010107)
abnormal flash visual evoked potentials: GALC, POMGNT1
  Anomaly of the visual evoked potentials elicited by a flash stimulus, generally a flash of light subtending an angle of at least 20 degrees of the visual field and presented in a dimly lit room. (Human Phenotype Ontology, HP_0007928)
enlarged epiphyses of the 3rd finger: GDF5
  Abnormally large size of the epiphyses of the 3rd finger with respect to age-dependent norms. (Human Phenotype Ontology, HP_0009413)
carpal bone aplasia: LMBR1, RECQL4, WNT7A
  Congenital absence of a carpal bone. (Human Phenotype Ontology, HP_0004231)
splenic rupture: FGA, FGB, FGG
  A breach of the capsule of the spleen. (Human Phenotype Ontology, HP_0012223)
saccadic smooth pursuit: ALS2, CACNA1A, FMR1, KCND3, SETX, TPP1
  An abnormality of tracking eye movements in which smooth pursuit is interrupted by an abnormally high number of saccadic movements. (Human Phenotype Ontology, HP_0001152)
3-4 finger syndactyly: GLI3, HOXD13, SALL1
  Syndactyly with fusion of fingers three and four. (Human Phenotype Ontology, HP_0006097)
vascular ring: CREBBP, PIK3R2
  A developmental defect of the aortic arch system in which the trachea and esophagus are completely encircled by connected segments of the aortic arch and its branches. This occurs if the normal process of regression and persistence of the bilateral embryonic aortic arches fails. (Human Phenotype Ontology, HP_0010775)
hypoplastic ischiopubic rami: ABCC9
  Underdevelopment of the ischiopubic ramus, which is comprised of the inferior pubic ramus and the inferior ramus of the ischium. (Human Phenotype Ontology, HP_0008822)
abnormality of the acoustic reflex: DIAPH3, OTOF
abnormality of facial adipose tissue: ERCC6, ERCC8, LMNA, ZMPSTE24
congenital hypoparathyroidism: TBCE
  Deficiency of parathyroid hormone with congenital onset. (Human Phenotype Ontology, HP_0008198)
axillary apocrine gland hypoplasia: TBX3
  Developmental hypoplasia of the apocrine sweat glands in the region of the axilla. (Human Phenotype Ontology, HP_0007397)
dumbbell-shaped metaphyses: TRPV4
increased serum iduronate sulfatase activity: GNPTAB
  An increased rate of iduronate-2-sulfatase activity in the blood. (Human Phenotype Ontology, HP_0003538)
spondylometaphyseal dysplasia: ACP5, PCYT1A
hypoplasia of the vagina: B3GLCT, CYP11B1, IRF6
  Developmental hypoplasia of the vagina. (Human Phenotype Ontology, HP_0008726)
aplasia of the tarsal bones: LMBR1
  Absence of the tarsal bones. (Human Phenotype Ontology, HP_0010509)
distal ileal atresia: DIS3L2
congenital laryngeal stridor: PLP1
single naris: CSPP1, GLI2, WNT3
  The presence of only a single nostril. (Human Phenotype Ontology, HP_0009932)

Collection: HPO Gene-Disease Associations
